Organism: Homo sapiens
Source: miEAA, NPInter mature

microRNAs (1):
- hsa-miR-7-2-3p

microRNA set: NFU1
